Disease: autosomal dominant cutis laxa
Species: Homo sapiens
Database: GenCC gene-disease validity submissions
Identifier: MONDO:0019571

Genes (3):
- ALDH18A1 (aldehyde dehydrogenase 18 family member A1): supportive (autosomal dominant, Orphanet) PMID:26320891
- ELN (elastin): supportive (autosomal dominant, Orphanet) PMID:16085695 PMID:18348261
- FBLN5 (fibulin 5): supportive (autosomal dominant, Orphanet) PMID:12618961 PMID:20301756
